Organism: Homo sapiens
Source: Harmonizome dataset DISEASES Text-mining Gene-Disease Association Evidence Scores
Set type: disease
Association: gene-disease associations from automated text-mining of biomedical literature
Measurement: association by text-mining

Genes (126):
ENO2 NAPSA GLE1 NKX2-1 CHGA SYP SLC7A5 TP53 KRT7 DSC2 IGSF3 EGFR GRP DSC3 MRPS22 KRAS NRAS CNN1 EIF3A HRAS KRT5 KRT20 KRT19 RNF7 ASCL1
ACTN4 NOP2 MYL6 PRB2 PASK PCSK9 PCSK7 TAGLN NCAM1 MPLKIP YARS1 FUT4 ASPH DACT3 BIRC7 CDKN2A ERBB2 CDX2 SMUG1 VPS11 ALK CSH1 CD109 PCNA CSH2
TRPC7 CD44 CTHRC1 AFP TKTL1 SLC25A1 XAGE1B RAB25 MALL FXR1 CALCA MYCL RASSF5 TCEA1 CSF2 BID EEF2 SLCO4A1 RASSF1 STX8 PABPC1 PDGFRA EPHA7 NTRK2 IGBP1
ERCC1 LGALS7 GCLM PLAU MUC6 NEDD9 EDN2 GREM1 PIK3CA NBL1 MYOT HNRNPA2B1 LDHA CDX1 AP2M1 STK11 MCPH1 EIF4G1 CTSH B3GAT1 CHFR PROC PDGFA IVL GSTM1
FLNB SLC3A2 AKAP13 STMN1 GFI1 SERPINB1 STC1 TIAM1 CD6 MMP2 XRCC1 PDYN MYBL2 LAP3 NSF HLA-A BCL2 AMY2A GSTP1 KRT8 TIE1 CKB IL6 CD8B FOXG1
NTRK1

Gene set: large cell carcinoma
A carcinoma that is composed of large, monotonous rounded or overtly polygonal-shaped cells with abundant cytoplasm. (Human Disease Ontology, DOID_4552)
